Organism: Mus musculus
Source: Gene Ontology annotations
Aspect: molecular function
Evidence codes: IDA direct assay

Genes annotated directly (1):
- Cfdp1 (craniofacial development protein 1): enables, IDA PMID:38630655

GO term: satellite DNA binding
Binding to satellite DNA, the many tandem repeats (identical or related) of a short basic repeating unit; many have a base composition or other property different from the genome average that allows them to be separated from the bulk (main band) genomic DNA.
Identifier: GO:0003696
Parent terms: is a sequence-specific double-stranded DNA binding
